ZNF232 (zinc finger protein 232)
Homo sapiens, ChEA3 tissue library, hematopoietic

Content: genes co-expressed with the factor in samples of this tissue

Co-expressed genes (300):
CYP2T3P, RP11-665E10.3, RAB9B, CCDC184, OR13D1, BTNL2, RPS12P20, FCF1P5, SALL2, COX6CP16, ZNF180, RP11-182I10.1, KAT5, TSGA10IP, HNRNPA1P14, CEP85, CD99L2, ALOX15B, ANAPC1, GLYATL1P4, MTATP6P26, ARL17B, RP11-762I7.5, YWHAEP2, EIF4A1P8,
PRKAB1, RPSAP7, TRIM32, CRB2, RP11-184I16.3, TAS2R62P, RPSAP72, PTMAP6, RP11-45D17.1, AVPR1B, RP11-457K10.2, STYK1, KRT8P45, RPL23AP38, RP11-214N15.5, RPL19P18, RP11-655M14.4, PLA2G12A, OR3D1P, GTF2E1, NLGN3, PIGZ, GAS2L1, CCDC144A, KRT8P39,
ZNF671, NDUFC2-KCTD14, SNRPG, NUDT3, GLYATL1B, ZNF638, RPSAP20, UTP11, RP11-474G23.1, CYP4F24P, OTUB2, ZNRF2P1, PDCL3P4, GCNT1P2, OR2A15P, RPL23AP8, SNX18P10, TGFBRAP1, CTB-51E13.1, ALG3, MRPL16, CTD-2012J19.1, MTND3P22, GAGE1, CTD-2026D23.1,
BOLA3, FDX1P2, RP11-432M8.15, CNTN5, RP11-480D4.4, OR1D2, DPP8, IMPDH1P4, CYP2T1P, PAGE1, RWDD4P2, PLA1A, ZNF548, VCX, CT47A10, CT47A2, CT47A3, CT47A4, CT47A5, CT47A8, CT47A9, RP11-710M11.1, NDUFB6, UQCRQ, PLAG1,
OR4C16, RP11-678G14.5, MCRIP2P1, KRT8P8, STRA13, SUMO2P13, OR4K13, PAGE5, RP4-613B23.5, NR3C2, UQCR10, MORC3, SLIRP, BEX2, DRC11, GAGE12J, PSMB1, OR4G1P, MTCO3P29, NDUFAF3, CTD-2384B9.1, HACD1, C1orf115, FOXD3, RP11-26J3.4,
RPL21P110, OR8A3P, RP11-287F9.1, SPCS2, SNRPD2, OR7E47P, FAM178B, COX7A2, PLEKHG4B, CTD-2134P3.2, SEM1, TIMM8BP1, AC003002.4, TPM3P8, COX5B, MAGEB1, SNCG, RPA3, MAGEB2, ZNF583, MED15P1, MAGEA9, CCL26, RP11-555K2.1, NME1,
TMEM247, ZBTB8A, MRPL41, CISD1, OR4G11P, PHB1P19, ATP5PF, TRUB1, RP11-436H11.1, CSAG1, AC073069.2, RPL12P26, SSBP1, PTGES3L-AARSD1, MAGEA3, SUPV3L1, LCOR, RPL26L1, OR5M13P, RP11-432M8.18, GPAT3, LETM2, GPD1, TOMM5, C10orf55,
TRIM39-RPP21, DNAJC19, RPL7AP31, ANAPC11, AP000705.6, CYP3A4, DSCR8, SSX2B, MROH5, SORD, ATP5MG, CTD-2535L24.2, RPSAP1, RP5-836E8.1, SNRPE, MORF4L2P1, COX6A1, RP11-408A13.2, SUMO2P8, OR4G3P, FMR1NB, RGS6, PPDPFL, SSX2, COPS6,
CYB5D1, CTD-2269E23.4, SNRPC, CDC6, MAN1C1, GBX2, MID1, YWHAZP7, RPL23AP15, NDUFA13, MYO3B, SLC25A24P1, MRPS18C, SRSF6, INTS8, RANP2, SIMC1, C19orf47, ATP5MF, CATSPERZ, ZSWIM5P1, RP4-654C18.1, RAP2CP1, CFAP95, ROMO1,
GRAMD1C, OTUB1, LINC01556, MRPS18B, PID1, TCF7L1, MRPS24, KRT8P9, CTD-2501B8.5, UROD, AL137164.1, UQCRH, CYP1D1P, ATP5MK, AC007881.4, MRPL40, AASS, COXFA4, H2AZ1, SLF2, SRL, NDUFA6, COX6B1, VPS18, TMEM258,
RP11-44F14.1, NMU, TMEM186, BOLA2, AC011742.3, CHCHD1, MTND2P8, RP11-176H8.3, RPS14, ZCRB1, CT55, PPIAP29, AIG1, MAGEB16, PCDHGA6, VENTXP3, UBL5, TRMT112, ZNF7, ADAM20P1, MAP2K6, C10orf95, ZNF546, TXNP3, GTF2A2,
CHCHD2P7, PPP2R2B, ATP6V1F, RP11-309L24.6, ZNF404, NDUFAB1, MTHFS, PES1P1, HSPE1, XAGE3, PCLAF, EEF1E1, GSTP1, RPL23A, RRM2B, SCG3, RPS27, TUBB8P2, SINHCAFP2, SSX9P, SDR39U1, CTD-2033A16.2, ATP5PO, MRPL27, MTLN
